Gene list: goiter
Species: Homo sapiens
Database: Harmonizome dataset HPO Gene-Disease Associations
Description: Enlargement of the THYROID GLAND that may increase from about 20 grams to hundreds of grams in human adults. Goiter is observed in individuals with normal thyroid function (euthyroidism), thyroid deficiency ( HYPOTHYROIDISM), or hormone overproduction ( HYPERTHYROIDISM). Goiter may be congenital or acquired, sporadic or endemic ( GOITER, ENDEMIC). (Experimental Factor Ontology, EFO_0004283)
Link: http://compbio.charite.de/hpoweb/showterm?id=HP:0000853
Set type: phenotype
Association: gene-phenotype associations by mapping disease genes to disease phenotypes
Measurement: association by data aggregation

Genes (42):
- SDHC (succinate dehydrogenase complex subunit C)
- MT-TS2 (mitochondrially encoded tRNA serine 2 (AGU/C))
- TG (thyroglobulin)
- SDHB (succinate dehydrogenase complex iron sulfur subunit B)
- DIO1 (iodothyronine deiodinase 1)
- MT-TS1 (mitochondrially encoded tRNA serine 1 (UCN))
- PIK3CA (phosphatidylinositol-4,5-bisphosphate 3-kinase catalytic subunit alpha)
- SDHD (succinate dehydrogenase complex subunit D)
- EYA1 (EYA transcriptional coactivator and phosphatase 1)
- IDH2 (isocitrate dehydrogenase (NADP(+)) 2)
- MT-ND5 (mitochondrially encoded NADH dehydrogenase 5)
- NKX2-1 (NK2 homeobox 1)
- SLC26A4 (solute carrier family 26 member 4)
- MT-ND6 (mitochondrially encoded NADH dehydrogenase 6)
- TSHR (thyroid stimulating hormone receptor)
- GNAS (GNAS complex locus)
- SLC5A5 (solute carrier family 5 member 5)
- MT-TW (mitochondrially encoded tRNA tryptophan)
- DUOXA2 (dual oxidase maturation factor 2)
- MT-ND1 (mitochondrially encoded NADH dehydrogenase 1)
- MT-CO2 (mitochondrially encoded cytochrome c oxidase II)
- MT-TF (mitochondrially encoded tRNA phenylalanine)
- AKT1 (AKT serine/threonine kinase 1)
- RET (ret proto-oncogene)
- IDH1 (isocitrate dehydrogenase (NADP(+)) 1)
- ALMS1 (ALMS1 centrosome and basal body associated protein)
- FOXI1 (forkhead box I1)
- MT-TL1 (mitochondrially encoded tRNA leucine 1 (UUA/G))
- DUOX2 (dual oxidase 2)
- PAX8 (paired box 8)
- IYD (iodotyrosine deiodinase)
- KCNJ10 (potassium inwardly rectifying channel subfamily J member 10)
- TPO (thyroid peroxidase)
- KLLN (killin, p53 regulated DNA replication inhibitor)
- MT-CO3 (mitochondrially encoded cytochrome c oxidase III)
- THRB (thyroid hormone receptor beta)
- MT-TH (mitochondrially encoded tRNA histidine)
- MT-ND4 (mitochondrially encoded NADH dehydrogenase 4)
- DICER1 (dicer 1, ribonuclease III)
- MT-CO1 (mitochondrially encoded cytochrome c oxidase I)
- MT-TQ (mitochondrially encoded tRNA glutamine)
- PTEN (phosphatase and tensin homolog)
